Organism: Homo sapiens
Source: miEAA, GO Annotations indirect mature

microRNAs (50):
- hsa-miR-1827
- hsa-miR-339-5p
- hsa-miR-6882-3p
- hsa-miR-1913
- hsa-miR-331-3p
- hsa-miR-6773-3p
- hsa-miR-449a
- hsa-miR-100-5p
- hsa-miR-5693
- hsa-miR-6132
- hsa-miR-449b-5p
- hsa-miR-196a-5p
- hsa-miR-34c-5p
- hsa-miR-34a-5p
- hsa-miR-4720-3p
- hsa-miR-6796-5p
- hsa-miR-324-3p
- hsa-miR-4447
- hsa-miR-4446-3p
- hsa-miR-99b-3p
- hsa-miR-491-5p
- hsa-miR-16-5p
- hsa-miR-3151-5p
- hsa-miR-6721-5p
- hsa-miR-6748-3p
- hsa-miR-4472
- hsa-miR-6860
- hsa-miR-1207-5p
- hsa-let-7b-5p
- hsa-miR-34b-5p
- hsa-miR-449c-5p
- hsa-miR-551b-3p
- hsa-miR-6829-5p
- hsa-miR-6836-5p
- hsa-miR-6796-3p
- hsa-miR-6762-3p
- hsa-miR-484
- hsa-miR-103a-3p
- hsa-miR-4421
- hsa-miR-6742-5p
- hsa-miR-5587-3p
- hsa-miR-328-3p
- hsa-miR-23b-3p
- hsa-miR-486-3p
- hsa-miR-6879-3p
- hsa-miR-2682-5p
- hsa-miR-92a-3p
- hsa-miR-5699-3p
- hsa-miR-99a-3p
- hsa-miR-4763-3p

microRNA set: microtubule stabilizing activity (GO:0140778)
